Organism: Mus musculus
Source: miEAA, GO Annotations indirect mature

microRNAs (53):
- mmu-miR-653-5p
- mmu-miR-677-5p
- mmu-miR-425-5p
- mmu-miR-9-5p
- mmu-miR-152-3p
- mmu-miR-1906
- mmu-miR-16-5p
- mmu-miR-497a-5p
- mmu-miR-466d-5p
- mmu-miR-212-3p
- mmu-miR-3064-5p
- mmu-miR-29a-3p
- mmu-miR-148a-3p
- mmu-miR-3112-5p
- mmu-miR-1907
- mmu-miR-761
- mmu-miR-214-3p
- mmu-miR-1192
- mmu-miR-883a-5p
- mmu-miR-376b-3p
- mmu-miR-1896
- mmu-miR-329-3p
- mmu-miR-201-5p
- mmu-miR-181b-1-3p
- mmu-miR-149-5p
- mmu-miR-216a-5p
- mmu-miR-1930-5p
- mmu-miR-15b-5p
- mmu-miR-195a-5p
- mmu-miR-15a-5p
- mmu-miR-148b-3p
- mmu-miR-1960
- mmu-miR-1190
- mmu-miR-760-3p
- mmu-miR-466i-5p
- mmu-miR-1894-5p
- mmu-miR-466k
- mmu-miR-466l-5p
- mmu-miR-3085-3p
- mmu-miR-3473c
- mmu-miR-495-3p
- mmu-miR-99b-5p
- mmu-miR-362-3p
- mmu-miR-343
- mmu-miR-292a-5p
- mmu-miR-1968-5p
- mmu-miR-216b-5p
- mmu-miR-322-5p
- mmu-miR-290a-5p
- mmu-miR-34b-5p
- mmu-miR-34a-5p
- mmu-miR-155-5p
- mmu-miR-142a-3p

microRNA set: apoptotic cell clearance (GO:0043277)
